# aortic atherosclerosis

Organism: Caenorhabditis elegans
Source: Alliance of Genome Resources disease annotations
Evidence codes: IEA electronic annotation

An atherosclerosis of the aorta.

Associated genes (7):
- abt-2 (ABC transporter domain-containing protein): marker via orthology, IEA based on ABCA1 (Hsa)
- clp-1 (Calpain clp-1): marker via orthology, IEA based on Capn1 (Rno)
- clp-3 (Calpain catalytic domain-containing protein): marker via orthology, IEA based on Capn1 (Rno)
- clp-4 (Calpain clp-4): marker via orthology, IEA based on Capn1 (Rno)
- clp-6 (Calpain catalytic domain-containing protein): marker via orthology, IEA based on Capn1 (Rno)
- clp-7 (Calpain catalytic domain-containing protein): marker via orthology, IEA based on Capn1 (Rno)
- gldi-2 (EGF-like domain-containing protein): implicated via orthology, IEA based on Ldlr (Rno)

Identifier: DOID:10230
Synonyms: atherosclerosis of aorta
Parent terms: is a atherosclerosis; is a aortic disease
